beta-galactoside (CMP) alpha-2,3-sialyltransferase activity
Xenopus laevis, Gene Ontology annotations

Catalysis of the reaction: CMP-N-acetylneuraminate + beta-D-galactosyl-(1->3)-N-acetyl-alpha-D-galactosaminyl-R = CMP + alpha-N-acetylneuraminyl-(2->3)-beta-D-galactosyl-(1->3)-N-acetyl-alpha-D-galactosaminyl-R.

Identifier: GO:0003836
Parent terms: is a sialyltransferase activity
Aspect: molecular function
Evidence codes: IEA electronic annotation

Genes annotated directly: enables, IEA (7):
- st3gal8.L (ST3 beta-galactoside alpha-2,3-sialyltransferase 8 L homeolog)
- st3gal8.S (ST3 beta-galactoside alpha-2,3-sialyltransferase 8 S homeolog)
- st3gal1.L (ST3 beta-galactoside alpha-2,3-sialyltransferase 1 L homeolog)
- st3gal4.L (ST3 beta-galactoside alpha-2,3-sialyltransferase 4 L homeolog)
- st3gal1.S (ST3 beta-galactoside alpha-2,3-sialyltransferase 1 S homeolog)
- st3gal2.L (ST3 beta-galactoside alpha-2,3-sialyltransferase 2 gene 1 L homeolog)
- st3gal2.S (ST3 beta-galactoside alpha-2,3-sialyltransferase 2 gene 1 S homeolog)
